GO term: catalytic activity, acting on a protein
Species: Xenopus tropicalis
Database: Gene Ontology annotations
Description: Catalytic activity that acts to modify a protein.
Identifier: GO:0140096
Parent terms: is a catalytic activity
Child terms with annotated genes: peptidyl-prolyl cis-trans isomerase activity (37); protein disulfide isomerase activity (13); protein-glutamine gamma-glutamyltransferase activity (16); ADP-ribosylarginine-[protein] hydrolase activity (2); arginyl-tRNA--protein transferase activity (1); biotin--[biotin carboxyl-carrier protein] ligase activity (1); dihydrolipoyllysine-residue succinyltransferase activity (1); dolichyl-phosphate-mannose-protein mannosyltransferase activity (6); holocytochrome-c synthase activity (1); peptidylamidoglycolate lyase activity (1); polypeptide N-acetylgalactosaminyltransferase activity (22); protein kinase activity (902); protein-lysine 6-oxidase activity (5); phosphoprotein phosphatase activity (149); dihydrolipoyllysine-residue acetyltransferase activity (2); tubulin-tyrosine ligase activity (1); peptide-methionine (S)-S-oxide reductase activity (2); peptidase activity (705); protein methyltransferase activity (82); protein prenyltransferase activity (6); palmitoyl-(protein) hydrolase activity (13); procollagen-lysine 5-dioxygenase activity (3); protein-tyrosine sulfotransferase activity (2); microtubule severing ATPase activity (7); ubiquitin-like modifier activating enzyme activity (9); protein-disulfide reductase activity (23); glutaminyl-peptide cyclotransferase activity (2); deoxyhypusine monooxygenase activity (1); protein-cysteine S-acyltransferase activity (24); protein-phosphatidylethanolamide deconjugating activity (4); ubiquitin-like protein transferase activity (343); protein xylosyltransferase activity (4); peptidyl-proline dioxygenase activity (16); protein lysine deacetylase activity (18); peptide-methionine (R)-S-oxide reductase activity (3); lipoyl(octanoyl) transferase activity (1); procollagen glucosyltransferase activity (1); protein-malonyllysine demalonylase activity (1); peptidyl-histidine dioxygenase activity (3); [protein]-asparagine 3-dioxygenase activity (1); protein deglycase activity (1); protein adenylylhydrolase activity (1); peptide-O-fucosyltransferase activity (4); protein-glucosylgalactosylhydroxylysine glucosidase activity (1); procollagen galactosyltransferase activity (2); protein-glutamine glutaminase activity (1); protein methylesterase activity (1); microtubule plus end polymerase activity (1); peptidyl-aspartic acid 3-dioxygenase activity (1); protein-glycine ligase activity (17); protein-glutamic acid ligase activity (9); protein-N-terminal glutamine amidohydrolase activity (1); protein O-acetylglucosaminyltransferase activity (3); protein-ribulosamine 3-kinase activity (2); [protein]-3-O-(N-acetyl-D-glucosaminyl)-L-serine/L-threonine O-N-acetyl-alpha-D-glucosaminase activity (1); peptidyl-lysine 3-dioxygenase activity (1); peptidyl-arginine 3-dioxygenase activity (1); catalytic activity, acting on a glycoprotein (31); protein N-acyltransferase activity (29); ADP-ribosylserine-[protein] hydrolase activity (1)
Aspect: molecular function
Further genes annotated only to more specific terms: 2571
Evidence codes: IEA electronic annotation

Genes annotated directly: enables, IEA (5):
masp1, pdia4, oga, phf2, jmjd4
